phosphatidylinositol-45-bisphosphate 5-phosphatase activity
Homo sapiens, miEAA, miRPathDB GO Molecular function mature

microRNAs (1):
hsa-miR-425-5p
